Organism: Homo sapiens
Source: miEAA, NPInter precursor

microRNAs (7):
hsa-mir-194-2, hsa-mir-222, hsa-mir-148b, hsa-mir-421, hsa-mir-6807, hsa-mir-320a, hsa-mir-148a

microRNA set: UBQLN1
